Organism: Homo sapiens
Source: Enrichr library Azimuth 2023
Set type: marker genes of a cell type
Resource: https://azimuth.hubmapconsortium.org/

Genes (9):
- KIF4A (kinesin family member 4A)
- NUF2 (NUF2 component of NDC80 kinetochore complex)
- MYBL1 (MYB proto-oncogene like 1)
- NUGGC (nuclear GTPase, germinal center associated)
- ANLN (anillin, actin binding protein)
- CDCA2 (cell division cycle associated 2)
- CLSPN (claspin)
- GTSE1 (G2 and S-phase expressed 1)
- FAM111B (FAM111 trypsin like peptidase B)

Gene list: Tonsil-L1-Cycling B
